Compound: BENPERIDOL
Species: Homo sapiens
Database: DSigDB
Evidence: ChEMBL activity

Targets (1):
- CYP2D6 (cytochrome P450 family 2 subfamily D member 6 (gene/pseudogene)): AC50 6309.57 nM; Potency 6309.6 nM
